Organism: Homo sapiens
Source: Enrichr library PFOCR Pathways 2023
Set type: genes read from a pathway figure of a published paper
Resource: https://pfocr.wikipathways.org/

Genes (39):
AKT1, ATF2, CHUK, ECSIT, HSPB2, IKBKB, IL1B, IL1RAP, IRAK4, JUN, MAK, MAP2K2, MAP2K3, MAP2K4, MAP2K6, MAP2K7, MAP3K1, MAP3K14, MAP3K2, MAP3K7, MAPK3, MAPK8, MAPK9, MET, MYD88,
NFKB1, NFKBIB, PELI1, PELI2, PIK3R1, PIK3R2, PLCG1, PRKCZ, PTPN11, REL, TAB2, TAB3, TRAF6, UBE2V1

Gene list: PMC7019052 F4
Study: PMC7019052
